# premature cranial synchondrosis closure

Organism: Mus musculus
Source: Mouse Genome Informatics, Mammalian Phenotype annotations of single-gene genotypes

early fusion or ossification of one or more cranial base synchondroses relative to age- and sex-matched controls; can lead to midface hypoplasia, as seen in patients with specific forms of syndromic craniosynostosis

Genes whose perturbation gives this phenotype (2):
- Fgfr3 (fibroblast growth factor receptor 3): Fgfr3<tm3.1Cxd>/Fgfr3<tm3.1Cxd> PMID:10587515; Fgfr3<tm5.1Cxd>/Fgfr3<+> PMID:11181569; Fgfr3<tm3.1Llm>/Fgfr3<+> PMID:37345656
- Pfas (phosphoribosylformylglycinamidine synthase (FGAR amidotransferase)): Pfas<Sofa>/Pfas<+> PMID:26234751; Pfas<Sofa-2J>/Pfas<+> PMID:26234751; Pfas<Sofa-3J>/Pfas<+> PMID:26234751; 2 more

Identifier: MP:0030444
Synonyms: precocious cranial synchondrosis closure; premature closure of cranial base synchondroses; premature cranial synchondrosis fusion; premature ossification of cranial synchondroses
Parent terms: is a premature endochondral bone ossification; is a abnormal cranial synchondrosis
Child terms with annotated genes: premature sphenooccipital synchondrosis closure (1)
